microRNA set: DDR1
Species: Homo sapiens
Database: miEAA, miRTarBase mature

microRNAs (38):
hsa-let-7g-5p, hsa-miR-1286, hsa-miR-1321, hsa-miR-1827, hsa-miR-1910-3p, hsa-miR-199a-5p, hsa-miR-199b-5p, hsa-miR-23a-5p, hsa-miR-23b-5p, hsa-miR-335-5p, hsa-miR-3612, hsa-miR-3663-3p, hsa-miR-3667-3p, hsa-miR-3689d, hsa-miR-4257, hsa-miR-4510, hsa-miR-4645-5p, hsa-miR-4650-5p, hsa-miR-4673, hsa-miR-4695-5p, hsa-miR-4722-5p, hsa-miR-4739, hsa-miR-4756-5p, hsa-miR-6127, hsa-miR-6129,
hsa-miR-6130, hsa-miR-6133, hsa-miR-650, hsa-miR-6501-3p, hsa-miR-6511a-5p, hsa-miR-6734-3p, hsa-miR-6799-5p, hsa-miR-6847-5p, hsa-miR-6851-5p, hsa-miR-6868-3p, hsa-miR-6871-3p, hsa-miR-6873-5p, hsa-miR-873-5p
